# outer acrosomal membrane

Organism: Mus musculus
Source: Gene Ontology annotations
Aspect: cellular component
Evidence codes: IBA biological aspect of ancestor; IDA direct assay; IEA electronic annotation; ISO sequence orthology; ISS sequence or structural similarity

The acrosomal membrane region that underlies the plasma membrane of the sperm. This membrane fuses with the sperm plasma membrane as part of the acrosome reaction.

Genes annotated directly (10):
- Eqtn (equatorin, sperm acrosome associated): is active in, IBA | located in, IDA PMID:19605790; IDA (part of sperm) PMID:20032212; IEA
- Fam170b (family with sequence similarity 170, member B): located in, IDA PMID:26179146; IEA | part of, IDA PMID:26179146
- Glipr1l1 (GLI pathogenesis-related 1 like 1): is active in, IDA PMID:31672133
- Ift88 (intraflagellar transport 88): located in, ISO
- Spaca4 (sperm acrosome associated 4): located in, ISS; IEA; ISO
- Sun1 (Sad1 and UNC84 domain containing 1): located in, IEA
- Tekt3 (tektin 3): located in, IEA
- Tmem225 (transmembrane protein 225): located in, IDA (part of sperm; part of epididymis) PMID:25605614
- Trip11 (thyroid hormone receptor interactor 11): located in, ISO
- Zp3r (zona pellucida 3 receptor): located in, IDA PMID:11417900

Identifier: GO:0002081
Parent terms: is a cytoplasmic vesicle membrane; part of acrosomal membrane
